Signature: Colon_Salahshor05_37genes
Species: Homo sapiens
Database: GeneSigDB
Description: Table 1. Genes upregulated in all adenomas compared to normal mucosa (p < 0.05). Differentially expressed genes identified in adenomas compared to corresponding normal tissue. In total  84 genes showed significant differential expression in all three adenomas compared to normal-appearing epithelial cells (p < 0.05). Thirty-seven genes were up-regulated (Table 1)  and 47 down-regulated (Table 2). PSG9 showed a consistent 2-fold over-expression in all adenomas compared to normal mucosa (p < 0.006)
Tissue: Colon
Study organism: Human
Platform: Custom cDNA Array
Source paper: PMID 15982419, Table11

Genes (37):
JAG1, KIF23, PSG9, PWWP2B, NEDD8, TMTC1, PIP5K1B, DCN, DPP6, ARHGDIA, CDC42, MTCH2, PACRGL, CLP1, SLAMF8, ANG, NUP98, GPR161, TENT5C, TAGLN2, RAB25, KDSR, AVL9, TAF7, TMEM176A,
HLA-DPA1, VRK3, WFDC2, PPP2CB, XBP1, ALAS2, CDKN1A, IL1R2, CAMKV, ZC3H18, ZMYND11, PELO
